ZNF207 (Homo sapiens): relations recorded in MSigDB transcription factor motif sets

ZNF207 has its expression controlled by ETS2; FOXO4; JUN; SREBF1; YY1.